Glial cells, Muller glia
Gallus gallus, singleCellBase

Subtypes: Non-astrocytic inner retinal glial cells
Papers: Gene regulatory networks controlling vertebrate retinal regeneration
Tissue: Muller glia

Markers, PMID 33004674 (6):
FABP9 PTPRZ1 S100A6 SIX6 SPARC TGFB2
